Organism: Rattus norvegicus
Source: Gene Ontology annotations
Aspect: biological process
Evidence codes: ISO sequence orthology

Genes annotated directly (1):
- Cxcl13 (C-X-C motif chemokine ligand 13): involved in, ISO

GO term: B cell chemotaxis across high endothelial venule
The movement of a B cell to cross a high endothelial venule in response to an external stimulus.
Identifier: GO:0035769
Synonyms: B-cell chemotaxis across high endothelial venule
Parent terms: is a lymphocyte chemotaxis across high endothelial venule; is a B cell chemotaxis
